# GOBP_NEGATIVE_REGULATION_OF_LEUKOCYTE_MEDIATED_IMMUNITY

Organism: Homo sapiens
Source: MSigDB 2026.2.Hs, GO biological process

negative regulation of leukocyte mediated immunity

Members (65):
- CD80 (CD80 molecule)
- FOXJ1 (forkhead box J1)
- HLA-G (major histocompatibility complex, class I, G)
- MAPK3 (mitogen-activated protein kinase 3)
- CD274 (CD274 molecule)
- ARG1 (arginase 1)
- TNFRSF14 (TNF receptor superfamily member 14)
- KLRC1 (killer cell lectin like receptor C1)
- KIR2DL4 (killer cell immunoglobulin like receptor, two Ig domains and long cytoplasmic tail 4)
- HFE (homeostatic iron regulator)
- CD46 (CD46 molecule)
- CRK (CRK proto-oncogene, adaptor protein)
- INPP5D (inositol polyphosphate-5-phosphatase D)
- NECTIN4 (nectin cell adhesion molecule 4)
- HLA-E (major histocompatibility complex, class I, E)
- CEACAM1 (CEA cell adhesion molecule 1)
- CR1L (complement C3b/C4b receptor 1 like)
- SERPINB4 (serpin family B member 4)
- CD300A (CD300a molecule)
- ARRB2 (arrestin beta 2)
- C4BPB (complement component 4 binding protein beta)
- GRB2 (growth factor receptor bound protein 2)
- C4BPA (complement component 4 binding protein alpha)
- PARP3 (poly(ADP-ribose) polymerase family member 3)
- PVR (PVR cell adhesion molecule)
- HLA-F (major histocompatibility complex, class I, F)
- KLRD1 (killer cell lectin like receptor D1)
- NECTIN2 (nectin cell adhesion molecule 2)
- FCGR2B (Fc gamma receptor IIb)
- JAK3 (Janus kinase 3)
- PDCD1 (programmed cell death 1)
- CR1 (complement C3b/C4b receptor 1 (Knops blood group))
- LILRB1 (leukocyte immunoglobulin like receptor B1)
- HAVCR2 (hepatitis A virus cellular receptor 2)
- IFNB1 (interferon beta 1)
- CCR2 (C-C motif chemokine receptor 2)
- TGFB1 (transforming growth factor beta 1)
- HLA-B (major histocompatibility complex, class I, B)
- SLAMF1 (signaling lymphocytic activation molecule family member 1)
- LGALS9 (galectin 9)
- HLA-A (major histocompatibility complex, class I, A)
- BTLA (B and T lymphocyte associated)
- XCL1 (X-C motif chemokine ligand 1)
- CLEC12B (C-type lectin domain family 12 member B)
- SUSD4 (sushi domain containing 4)
- BST2 (bone marrow stromal cell antigen 2)
- SPI1 (Spi-1 proto-oncogene)
- CR2 (complement C3d receptor 2)
- AHR (aryl hydrocarbon receptor)
- SERPINB9 (serpin family B member 9)
- PTPRC (protein tyrosine phosphatase receptor type C)
- CD84 (CD84 molecule)
- FOXP3 (forkhead box P3)
- NCKAP1L (NCK associated protein 1 like)
- MICA (MHC class I polypeptide-related sequence A)
- SMAD7 (SMAD family member 7)
- IFNA2 (interferon alpha 2)
- LILRB4 (leukocyte immunoglobulin like receptor B4)
- TBX21 (T-box transcription factor 21)
- UFL1 (UFM1 specific ligase 1)
- TIGIT (T cell immunoreceptor with Ig and ITIM domains)
- CX3CR1 (C-X3-C motif chemokine receptor 1)
- LAG3 (lymphocyte activating 3)
- USP5 (ubiquitin specific peptidase 5)
- IL4I1 (interleukin 4 induced 1)

Exact source: GO:0002704
